ZSCAN29 (zinc finger and SCAN domain containing 29)
Homo sapiens, TransmiR v3, ChIP-seq

Level 1: binding at a predicted promoter (58):
hsa-mir-3917, hsa-mir-642a, hsa-mir-3675, hsa-mir-199b, hsa-mir-10394, hsa-mir-4728, hsa-mir-1913, hsa-mir-3184, hsa-mir-3185, hsa-mir-6775, hsa-mir-4767, hsa-mir-4638, hsa-mir-4754, hsa-mir-550a-3, hsa-mir-12136, hsa-mir-550a-2, hsa-mir-153-1, hsa-mir-4706, hsa-mir-96, hsa-mir-4659a, hsa-mir-3138, hsa-mir-586, hsa-mir-7-3, hsa-mir-3154, hsa-mir-4521,
hsa-mir-3648-2, hsa-mir-1302-10, hsa-mir-9898, hsa-mir-922, hsa-mir-12118, hsa-mir-12114, hsa-mir-4803, hsa-mir-4304, hsa-mir-139, hsa-mir-3198-2, hsa-mir-1296, hsa-mir-943, hsa-mir-3680-2, hsa-mir-340, hsa-mir-5195, hsa-mir-4753, hsa-mir-4681, hsa-mir-548o, hsa-mir-3605, hsa-mir-593, hsa-mir-1302-3, hsa-mir-6806, hsa-mir-4258, hsa-mir-10396a, hsa-mir-5690,
hsa-mir-4641, hsa-mir-1199, hsa-mir-4668, hsa-mir-4793, hsa-mir-3164, hsa-mir-185, hsa-mir-8055, hsa-mir-183

Level 2: binding at a promoter supported by high-throughput data (35):
hsa-mir-103a-2 hsa-mir-3153 hsa-mir-3651 hsa-mir-3656 hsa-mir-3922 hsa-mir-423 hsa-mir-4485 hsa-mir-4657 hsa-mir-4666a hsa-mir-4707 hsa-mir-4751 hsa-mir-5009 hsa-mir-5094 hsa-mir-548d-1 hsa-mir-5581 hsa-mir-5588 hsa-mir-569 hsa-mir-588 hsa-mir-630 hsa-mir-6508 hsa-mir-664a hsa-mir-6733 hsa-mir-6753 hsa-mir-6755 hsa-mir-6766
hsa-mir-6779 hsa-mir-6802 hsa-mir-6803 hsa-mir-6804 hsa-mir-6805 hsa-mir-6821 hsa-mir-6835 hsa-mir-6859-3 hsa-mir-6884 hsa-mir-8077
